Organism: Homo sapiens
Source: Enrichr library DisGeNET
Set type: genes associated with a disease
Resource: https://www.disgenet.org

Genes (14):
- PTGS2 (prostaglandin-endoperoxide synthase 2)
- PHOX2B (paired like homeobox 2B)
- RET (ret proto-oncogene)
- BDNF (brain derived neurotrophic factor)
- TNFSF11 (TNF superfamily member 11)
- GDNF (glial cell derived neurotrophic factor)
- TCIRG1 (T cell immune regulator 1, ATPase H+ transporting V0 subunit a3)
- EDN3 (endothelin 3)
- CLCN7 (Cl-/H+ antiporter 7)
- SNX10 (sorting nexin 10)
- PTGS1 (prostaglandin-endoperoxide synthase 1)
- TBX3 (T-box transcription factor 3)
- MT-CO2 (mitochondrially encoded cytochrome c oxidase II)
- ASCL1 (achaete-scute family bHLH transcription factor 1)

Gene list: Body Temperature Changes
